Antley-Bixler syndrome without disordered steroidogenesis
Mus musculus, Alliance of Genome Resources disease annotations

An Antley-Bixler syndrome that has material basis in heterozygous mutation in a fibroblast growth factor receptor gene, FGFR2, on chromosome 10q26 and is an exclusively skeletal form of Antley-Bixler syndrome.

Identifier: DOID:0081290
Synonyms: ABS2; Antley-Bixler syndrome without genital anomalies or disordered steroidogenesis
Parent terms: is a autosomal dominant disease; is a Antley-Bixler syndrome
Evidence codes: IEA electronic annotation

Associated genes (1):
- Fgfr2 (fibroblast growth factor receptor 2): implicated via orthology, IEA based on FGFR2 (Hsa)
